Organism: Candidozyma auris
Source: Gene Ontology annotations
Aspect: biological process
Evidence codes: IEA electronic annotation

Genes annotated directly (1):
- B9J08_002146: acts upstream of or within, IEA

GO term: glutathione transmembrane import into vacuole
The directed movement of glutathione into the vacuole across the vacuolar membrane.
Identifier: GO:0071996
Synonyms: glutathione transport into vacuole
Parent terms: is a vacuolar transmembrane transport; is a glutathione transmembrane transport
